Gene set: PMC5882306 F7
Species: Homo sapiens
Database: Enrichr library PFOCR Pathways 2023
Study: PMC5882306
Set type: genes read from a pathway figure of a published paper
Resource: https://pfocr.wikipathways.org/

Genes (9):
- ATF4 (activating transcription factor 4)
- BCL2 (BCL2 apoptosis regulator)
- CASP12 (caspase 12 (gene/pseudogene))
- CASP3 (caspase 3)
- CASP9 (caspase 9)
- DIABLO (diablo IAP-binding mitochondrial protein)
- EIF2A (eukaryotic translation initiation factor 2A)
- ENDOG (endonuclease G)
- XIAP (X-linked inhibitor of apoptosis)
